GO term: oxysterol binding
Species: Xenopus laevis
Database: Gene Ontology annotations
Description: Binding to oxysterol, an oxidized form of cholesterol.
Identifier: GO:0008142
Parent terms: is a sterol binding
Aspect: molecular function
Evidence codes: IEA electronic annotation; ISS sequence or structural similarity

Genes annotated directly (2):
- insig1.L (insulin induced gene 1 L homeolog): enables, ISS
- insig2.L (insulin induced gene 2 L homeolog): enables, ISS

Genes annotated directly: enables, IEA (4):
gpr141.L gpr17.L ubac2.S XB5721641.L
